Organism: Homo sapiens
Source: Harmonizome dataset WikiPathways Pathways 2024
Set type: pathway
Association: protein-pathway associations from curated pathways
Measurement: association by literature curation

Genes (90):
- ABL1 (ABL proto-oncogene 1, non-receptor tyrosine kinase)
- ABL2 (ABL proto-oncogene 2, non-receptor tyrosine kinase)
- AKT1 (AKT serine/threonine kinase 1)
- AKT2 (AKT serine/threonine kinase 2)
- AKT3 (AKT serine/threonine kinase 3)
- ARAF (A-Raf proto-oncogene, serine/threonine kinase)
- AREG (amphiregulin)
- BAD (BCL2 associated agonist of cell death)
- BCL2L11 (BCL2 like 11)
- BRAF (B-Raf proto-oncogene, serine/threonine kinase)
- BTC (betacellulin)
- BUB1B-PAK6 (BUB1B-PAK6 readthrough)
- CAMK2A (calcium/calmodulin dependent protein kinase II alpha)
- CAMK2B (calcium/calmodulin dependent protein kinase II beta)
- CAMK2D (calcium/calmodulin dependent protein kinase II delta)
- CAMK2G (calcium/calmodulin dependent protein kinase II gamma)
- CBL (Cbl proto-oncogene)
- CBLB (Cbl proto-oncogene B)
- CCND1 (cyclin D1)
- CDKN1A (cyclin dependent kinase inhibitor 1A)
- CDKN1B (cyclin dependent kinase inhibitor 1B)
- CRK (CRK proto-oncogene, adaptor protein)
- CRKL (CRK like proto-oncogene, adaptor protein)
- EGF (epidermal growth factor)
- EGFR (epidermal growth factor receptor)
- EIF4EBP1 (eukaryotic translation initiation factor 4E binding protein 1)
- ELK1 (ETS transcription factor ELK1)
- ERBB2 (erb-b2 receptor tyrosine kinase 2)
- ERBB3 (erb-b2 receptor tyrosine kinase 3)
- ERBB4 (erb-b2 receptor tyrosine kinase 4)
- EREG (epiregulin)
- FOXO1 (forkhead box O1)
- GAB1 (GRB2 associated binding protein 1)
- GRB2 (growth factor receptor bound protein 2)
- GSK3B (glycogen synthase kinase 3 beta)
- HBEGF (heparin binding EGF like growth factor)
- HRAS (HRas proto-oncogene, GTPase)
- JUN (Jun proto-oncogene, AP-1 transcription factor subunit)
- KRAS (KRas proto-oncogene, GTPase)
- MAP2K1 (mitogen-activated protein kinase kinase 1)
- MAP2K2 (mitogen-activated protein kinase kinase 2)
- MAP2K4 (mitogen-activated protein kinase kinase 4)
- MAP2K7 (mitogen-activated protein kinase kinase 7)
- MAPK1 (mitogen-activated protein kinase 1)
- MAPK10 (mitogen-activated protein kinase 10)
- MAPK3 (mitogen-activated protein kinase 3)
- MAPK8 (mitogen-activated protein kinase 8)
- MAPK9 (mitogen-activated protein kinase 9)
- MDM2 (MDM2 proto-oncogene)
- MTOR (mechanistic target of rapamycin kinase)
- MYC (MYC proto-oncogene, bHLH transcription factor)
- NCK1 (NCK adaptor protein 1)
- NCK2 (NCK adaptor protein 2)
- NRAS (NRAS proto-oncogene, GTPase)
- NRG1 (neuregulin 1)
- NRG2 (neuregulin 2)
- NRG3 (neuregulin 3)
- NRG4 (neuregulin 4)
- PAK1 (p21 (RAC1) activated kinase 1)
- PAK2 (p21 (RAC1) activated kinase 2)
- PAK3 (p21 (RAC1) activated kinase 3)
- PAK4 (p21 (RAC1) activated kinase 4)
- PAK5 (p21 (RAC1) activated kinase 5)
- PAK6 (p21 (RAC1) activated kinase 6)
- PDPK1 (3-phosphoinositide dependent protein kinase 1)
- PIK3CA (phosphatidylinositol-4,5-bisphosphate 3-kinase catalytic subunit alpha)
- PIK3CB (phosphatidylinositol-4,5-bisphosphate 3-kinase catalytic subunit beta)
- PIK3CD (phosphatidylinositol-4,5-bisphosphate 3-kinase catalytic subunit delta)
- PIK3R1 (phosphoinositide-3-kinase regulatory subunit 1)
- PIK3R2 (phosphoinositide-3-kinase regulatory subunit 2)
- PIK3R3 (phosphoinositide-3-kinase regulatory subunit 3)
- PLCG2 (phospholipase C gamma 2)
- PRKCA (protein kinase C alpha)
- PRKCB (protein kinase C beta)
- PRKCG (protein kinase C gamma)
- PTK2 (protein tyrosine kinase 2)
- RAF1 (Raf-1 proto-oncogene, serine/threonine kinase)
- RPS6KB1 (ribosomal protein S6 kinase B1)
- RPS6KB2 (ribosomal protein S6 kinase B2)
- SHC1 (SHC adaptor protein 1)
- SHC2 (SHC adaptor protein 2)
- SHC3 (SHC adaptor protein 3)
- SHC4 (SHC adaptor protein 4)
- SOS1 (SOS Ras/Rac guanine nucleotide exchange factor 1)
- SOS2 (SOS Ras/Rho guanine nucleotide exchange factor 2)
- SRC (SRC proto-oncogene, non-receptor tyrosine kinase)
- STAT5A (signal transducer and activator of transcription 5A)
- STAT5B (signal transducer and activator of transcription 5B)
- TGFA (transforming growth factor alpha)
- TP53 (tumor protein p53)

Gene list: ErbB signaling
Link: https://www.wikipathways.org/pathways/WP673.html
